Organism: Homo sapiens
Source: Gene Ontology annotations
Aspect: biological process
Evidence codes: IEA electronic annotation; IMP mutant phenotype; ISS sequence or structural similarity

Genes annotated directly (5):
- CD200 (CD200 molecule): involved in, ISS (part of negative regulation of inflammatory response to antigenic stimulus)
- CD200R1 (CD200 receptor 1): involved in, ISS (part of negative regulation of inflammatory response to antigenic stimulus)
- EMILIN1 (elastin microfibril interfacer 1): involved in, ISS (occurs in aortic valve; part of aortic valve morphogenesis; has input LAMP2); IEA
- MIR128-1 (microRNA 128-1): acts upstream of, IMP PMID:24415783
- MIR24-1 (microRNA 24-1): involved in, ISS

Further genes annotated to more specific terms (5):
- MIF
- STAP1 (signal transducing adaptor family member 1)
- C5 (complement C5)
- DDT (D-dopachrome tautomerase)
- SLAMF8 (SLAM family member 8)

GO term: negative regulation of macrophage migration
Any process that stops, prevents or reduces the frequency, rate or extent of macrophage migration.
Identifier: GO:1905522
Synonyms: down regulation of macrophage migration; down-regulation of macrophage migration; downregulation of macrophage migration
Parent terms: is a negative regulation of mononuclear cell migration; is a regulation of macrophage migration
Regulates: negatively regulates macrophage migration
Child terms with annotated genes: negative regulation of macrophage chemotaxis (5); negative regulation of microglial cell migration (1)
